Pioglitazone
Homo sapiens, DSigDB

Evidence: ChEMBL activity

Targets (1):
- PPARG (peroxisome proliferator activated receptor gamma)
